Organism: Drosophila melanogaster
Source: Alliance of Genome Resources disease annotations
Evidence codes: IEA electronic annotation

Associated genes (1):
- Nrk (Neurospecific receptor kinase): implicated via orthology, IEA based on MUSK (Hsa), Musk (Mmu)

Disease: congenital myasthenic syndrome 9
A congenital myasthenic syndrome characterized by autosomal recessive inheritance of defects in postsynaptic neuromuscular junctions, reduced miniature endplate potential amplitude, proximal muscle weakness and episodic respiratory insufficiency that has material basis in homozygous or compound heterozygous mutation in the MUSK gene on chromosome 9q31.
Identifier: DOID:0110670
Synonyms: CMS9; congenital myasthenic syndrome 9, associated with acetylcholine receptor deficiency
Parent terms: is a autosomal recessive disease; is a congenital myasthenic syndrome
